Organism: Homo sapiens
Source: Harmonizome dataset HPO Gene-Disease Associations
Set type: phenotype
Association: gene-phenotype associations by mapping disease genes to disease phenotypes
Measurement: association by data aggregation

Genes (28):
KRT1, KRT5, COG6, WNT10A, KRT17, CTSC, KRT9, FERMT1, LAMC2, KRT10, HPGD, KRT14, DSP, PTEN, LAMB3, MBTPS2, ITGB4, LAMA3, AAAS, GJB6, COL17A1, GJB2, SLURP1, PLEC, RHBDF2,
PIGL, NECTIN1, KRT16

Gene set: plantar hyperkeratosis
Hyperkeratosis affecting the sole of the foot. (Human Phenotype Ontology, HP_0007556)
Link: http://compbio.charite.de/hpoweb/showterm?id=HP:0007556
